Organism: Homo sapiens
Source: Enrichr library Rummagene signatures
Set type: gene sets mined from supplementary tables of open-access papers
Resource: https://rummagene.com/

Labelled up (15):
AMPD1, CACNG1, CDH5, CKM, EGF, ENO3, MEF2C, MYL11, PGAM2, PGK1, RAMP1, RPS20, RYR1, SLC2A4, TPM2

Gene set: PMC3102668-pone.0019774.s021.xls-LR4 Vs LR3-up Regulation-Pig Gene Symbol
Study: PMC3102668
